GO0004861 cyclin dependent protein kinase inhibitor activity
Homo sapiens, miEAA, miRWalk GO mature

microRNAs (85):
- hsa-let-7a-5p
- hsa-let-7f-5p
- hsa-let-7g-5p
- hsa-miR-106a-5p
- hsa-miR-106b-5p
- hsa-miR-10b-5p
- hsa-miR-1229-3p
- hsa-miR-124-3p
- hsa-miR-125a-5p
- hsa-miR-125b-5p
- hsa-miR-1260b
- hsa-miR-128-3p
- hsa-miR-132-3p
- hsa-miR-138-5p
- hsa-miR-145-5p
- hsa-miR-146a-5p
- hsa-miR-146b-5p
- hsa-miR-148a-3p
- hsa-miR-155-5p
- hsa-miR-16-5p
- hsa-miR-17-3p
- hsa-miR-17-5p
- hsa-miR-181a-5p
- hsa-miR-181b-5p
- hsa-miR-182-5p
- hsa-miR-190a-5p
- hsa-miR-192-5p
- hsa-miR-196a-5p
- hsa-miR-19a-3p
- hsa-miR-19b-3p
- hsa-miR-208a-3p
- hsa-miR-208b-3p
- hsa-miR-20a-5p
- hsa-miR-20b-5p
- hsa-miR-21-5p
- hsa-miR-215-5p
- hsa-miR-218-5p
- hsa-miR-221-3p
- hsa-miR-222-3p
- hsa-miR-24-3p
- hsa-miR-25-3p
- hsa-miR-26b-5p
- hsa-miR-28-5p
- hsa-miR-296-3p
- hsa-miR-296-5p
- hsa-miR-298
- hsa-miR-299-5p
- hsa-miR-302a-3p
- hsa-miR-30d-5p
- hsa-miR-32-5p
- hsa-miR-320a-3p
- hsa-miR-324-3p
- hsa-miR-331-3p
- hsa-miR-335-5p
- hsa-miR-345-5p
- hsa-miR-34a-5p
- hsa-miR-363-3p
- hsa-miR-372-3p
- hsa-miR-374b-5p
- hsa-miR-375-3p
- hsa-miR-423-3p
- hsa-miR-423-5p
- hsa-miR-455-3p
- hsa-miR-503-5p
- hsa-miR-505-5p
- hsa-miR-515-3p
- hsa-miR-519a-3p
- hsa-miR-519b-3p
- hsa-miR-519c-3p
- hsa-miR-519d-3p
- hsa-miR-519e-3p
- hsa-miR-520a-3p
- hsa-miR-520b-3p
- hsa-miR-520h
- hsa-miR-572
- hsa-miR-615-3p
- hsa-miR-639
- hsa-miR-654-3p
- hsa-miR-657
- hsa-miR-92a-3p
- hsa-miR-92b-3p
- hsa-miR-93-5p
- hsa-miR-942-5p
- hsa-miR-96-5p
- hsa-miR-98-5p
